gastrulation with mouth forming second
Xenopus laevis, Gene Ontology annotations

A gastrulation process in which the initial invagination becomes the anus and the mouth forms second.

Identifier: GO:0001702
Synonyms: deuterostomic gastrulation
Parent terms: is a gastrulation
Child terms with annotated genes: primitive streak formation (1)
Aspect: biological process
Evidence codes: IEA electronic annotation; IMP mutant phenotype; ISS sequence or structural similarity

Genes annotated directly (17):
- dvl2.L (dishevelled segment polarity protein 2 L homeolog): acts upstream of or within, IMP PMID:15548584
- lhx1.L (LIM homeobox 1 L homeolog): acts upstream of or within, ISS
- nodal2.L (nodal homolog 2 L homeolog): acts upstream of or within, IMP PMID:10375512
- otx2.S (orthodenticle homeobox 2 S homeolog): acts upstream of or within, IMP PMID:16169711
- pou5f3.3.L (POU class 5 homeobox 3, gene 3 L homeolog): acts upstream of or within, IMP PMID:16860542; IEA
- gpr4l.L (G protein-coupled receptor 4 like gene 1 L homeolog): acts upstream of or within, IMP PMID:15930112
- pou5f3.S (POU class 5 homeobox 3, gene 1 S homeolog): acts upstream of or within, IEA
- foxh1.L (forkhead box H1 L homeolog): acts upstream of or within, IMP PMID:12050132; IEA
- pou5f3.L (POU class 5 homeobox 3, gene 1 L homeolog): acts upstream of or within, IMP PMID:16860542; IEA
- pou5f3.2.L (POU class 5 homeobox 3, gene 2 L homeolog): acts upstream of or within, IMP PMID:16860542; IEA
- foxh1.2.L (forkhead box H1, gene 2 L homeolog): acts upstream of or within, IMP PMID:12050132; IEA
- ccdc88c.L (coiled-coil domain containing 88C L homeolog): acts upstream of or within, IMP PMID:16026968
- pou5f3.3.S (POU class 5 homeobox 3, gene 3 S homeolog): acts upstream of or within, IEA
- pou5f3.2.S (POU class 5 homeobox 3, gene 2 S homeolog): acts upstream of or within, IEA
- nat8.6.S (N-acetyltransferase 8 gene 6 S homeolog): acts upstream of or within, IMP PMID:11397015
- ralbp1.S (ralA binding protein 1 S homeolog): acts upstream of or within, IMP PMID:15511640
- vangl2.L (VANGL planar cell polarity protein 2 L homeolog): acts upstream of or within, IMP PMID:16026968
